Organism: Homo sapiens
Source: Harmonizome dataset InterPro Predicted Protein Domain Annotations
Set type: protein domain
Association: protein-protein domain associations by sequence similarity to domain signatures
Measurement: association by computational motif search

Genes (9):
- SQLE (squalene epoxidase)
- DLD (dihydrolipoamide dehydrogenase)
- TXNRD3 (thioredoxin reductase 3)
- TXNRD1 (thioredoxin reductase 1)
- AIFM3 (AIF family member 3)
- AIFM1 (apoptosis inducing factor mitochondria associated 1)
- AIFM2 (AIF family member 2, ferroptosis suppressor)
- TXNRD2 (thioredoxin reductase 2)
- GSR (glutathione-disulfide reductase)

Gene set: Pyridine nucleotide-disulphide oxidoreductase, NAD-binding domain
Link: https://www.ebi.ac.uk/interpro/entry/IPR001327
